# E2F1 21310950 CHIPSEQ MCF7 HUMAN

Organism: Homo sapiens
Source: ChEA3, literature ChIP-seq library
Content: genes bound by the factor in one published ChIP-seq study

Putative targets (1061):
AAGAB, ABCB10, ABCD3, ABHD10, ABHD3, ACAN, ACBD3, ACBD6, ACD, ACOT4, ACOXL, ACTL6A, ACTR1B, ADCK5, ADCY1, ADRA1D, ADRM1, AEN, AFG3L2, AGAP2, AGBL5, AGT, AK2, AKAP1, AKAP13,
AKAP8, AKT1, AKT2, ALCAM, ALDH6A1, ALG8, ALKBH5, ALLC, AMIGO1, ANK1, ANKRD11, ANKRD17, ANP32B, ANXA4, AP1S1, AP2S1, AP3B2, AP3M1, AP4E1, APEX2, APIP, APOO, APPL1, ARHGAP1, ARHGAP19,
ARHGAP21, ARHGAP25, ARHGEF26, ARL6, ARL6IP6, ARPC5, ARSG, ASAH1, ASAP1, ASB3, ASNSD1, ASXL1, ATAD2, ATAD3A, ATF7IP, ATG10, ATG2A, ATG4C, ATIC, ATL3, ATP2A1, ATP2B1, ATP4B, ATP5MG, ATXN2L,
ATXN7, AUP1, AURKB, BANP, BCL7C, BCOR, BMAL2, BMF, BOLA2, BORCS5, BPTF, BRCA2, BRMS1L, BRPF1, BSG, BTG1, BTNL8, BUB3, BUD13, CABIN1, CACYBP, CAD, CALM2, CALM3, CALML5,
CAMKK2, CAMTA1, CAND1, CARD8, CARMIL1, CASD1, CASP2, CASP6, CASP8AP2, CBS, CBX5, CCDC6, CCDC7, CCM2, CCNB1IP1, CCNE1, CCNL1, CCNO, CCNT1, CCT4, CD180, CD47, CDADC1, CDC20B, CDC23,
CDC25A, CDC50B, CDC5L, CDC6, CDC7, CDCA5, CDCA7, CDCA7L, CDK1, CDK10, CDK5RAP3, CDKN1A, CDKN1B, CDKN2D, CDT1, CEACAM5, CEBPD, CENATAC, CENPA, CENPB, CENPH, CENPM, CENPS, CENPU, CEP112,
CEP120, CEP162, CEP68, CEP83, CERKL, CHCHD3, CHD2, CHEK1, CHIC1, CHMP1A, CHMP1B, CHRAC1, CHURC1, CIZ1, CLASP1, CLIC4, CLNS1A, CLSPN, CLTRN, CLUH, CMBL, CMIP, CNBP, CNOT10, CNOT6,
CNTRL, COA3, COBLL1, COG4, COLGALT1, COMTD1, COPS3, COQ8B, CORO7, COX17, COX8A, CPT2, CREBZF, CSTF2T, CTDSP2, CTDSPL2, CUX1, CXCR5, CXXC5, CYB5R5, CYCS, CYP1B1, CYP46A1, DARS1, DBR1,
DCAF13, DCK, DCP1B, DCST1, DCTPP1, DDC, DDHD2, DDX11, DDX17, DDX23, DDX46, DDX54, DEK, DHRS1, DHRS7B, DHX40, DHX9, DIAPH1, DLGAP5, DMRT2, DMTF1, DMXL2, DNAJB6, DNAJC12, DNAJC9,
DNMT1, DOK5, DONSON, DPYSL2, DSCAM, DTNBP1, DTYMK, DUSP2, DUSP4, DUT, DVL3, DYNC1H1, DYNC1LI2, DZIP1L, E2F2, E2F3, E2F5, E2F7, E2F8, ECE2, EDAR, EDEM3, EED, EEF1E1, EFNA5,
EHMT2, EIF2AK1, EIF2AK4, EIF3E, EIF5A2, ELL3, EMC3, EMP2, ENSA, EPB41L2, EPB41L4A, EPC1, EPCAM, EPM2AIP1, EPS15, EPS8, ERCC1, ERH, ERVFRD-1, ESD, ESYT1, ETFBKMT, EXO1, EXOSC9, EZH1,
EZH2, FABP5, FAF2, FAM111A, FAM111B, FAM117B, FAM174B, FAM177B, FAM76B, FANCA, FANCC, FANCD2, FANCG, FANCI, FAR2, FARSA, FASTK, FBL, FBXO10, FBXO33, FBXO5, FBXO9, FCHSD2, FGD2, FGD6,
FGF12, FHOD1, FIBCD1, FIP1L1, FKBP5, FKBPL, FLAD1, FLRT2, FMC1, FNDC3B, FNTA, FOXK1, FOXN2, FOXO3, FSD2, FUS, FYTTD1, FZD5, G3BP1, GARS1, GART, GAS1, GAS2, GAS2L1, GATA5,
GBA1, GCC1, GCDH, GCH1, GCOM1, GDI2, GFM2, GGT6, GIGYF1, GINS1, GINS2, GINS3, GLI3, GLRA3, GLRX2, GLRX3, GLT8D1, GLYATL1, GMNN, GMPS, GNG8, GORASP2, GOT1, GPAA1, GPANK1,
GPATCH8, GPBP1, GPD2, GPR132, GPR39, GRM4, GSK3A, GTF2A1, GTF2F2, H1-3, H1-4, H2AC12, H2AC15, H2AC16, H2AC17, H2AC4, H2AC6, H2AZ1, H2AZ2, H2BC11, H2BC12, H2BC13, H3-3B, H3C7, H4C1,
H4C2, H4C3, H4C5, HAUS8, HCFC1, HCN3, HCN4, HECTD1, HELLS, HES1, HEY1, HIF1A, HIVEP1, HLCS, HLTF, HM13, HMGA1, HMGB2, HNRNPA2B1, HNRNPA3, HNRNPAB, HNRNPC, HNRNPD, HNRNPF, HNRNPK,
HNRNPL, HNRNPLL, HNRNPR, HNRNPUL1, HOMEZ, HOXD8, HP1BP3, HSPA2, HSPBAP1, HUWE1, ID3, IDE, IER5L, IFIH1, IFNAR1, IGFLR1, IL33R, IL4I1, ILF3, ILKAP, ING3, INSIG2, INTS4, INTS7, IPO11,
IPO7, IQCB1, IQCK, IQSEC1, IRS1, ISCA2, ITGB1, ITGB1BP1, ITPKB, IWS1, JADE2, KANSL3, KATNAL1, KBTBD2, KBTBD4, KBTBD6, KBTBD7, KCNC3, KCNMB3, KCNN4, KCNS3, KCTD1, KEAP1, KIAA0232, KIAA0825,
KIAA1143, KIT, KLF1, KLF9, KLHL42, KMT2E, KNL1, KPNA2, KRI1, KRT8, L3MBTL2, LAGE3, LAMP2, LATS1, LCMT2, LEMD3, LHX1, LHX2, LHX4, LIG1, LIN9, LINC03122, LMBRD2, LMNB1, LMNB2,
LOXL3, LPCAT3, LRBA, LRIG1, LRR1, LRRC1, LRRCC1, LRRFIP1, LSM6, LTBP4, LTN1, LUC7L, LUC7L2, LUC7L3, LUZP1, LYN, MAK, MAN1A2, MAN2A1, MAP3K20, MAPK6, MARVELD3, MAT2A, MATR3, MAU2,
MBD2, MBD4, MBNL1, MBNL2, MBNL3, MCEE, MCM2, MCM3, MCM5, MCM6, MCM7, MCM9, MDM2, ME3, MED18, MED26, MEF2C, METTL2A, METTL2B, MFAP1, MFGE8, MFSD6, MGST1, MGST3, MICU1,
MIF, MIGA2, MIS12, MLEC, MLPH, MMAB, MND1, MNS1, MNT, MOCOS, MORF4L1, MPDU1, MPHOSPH8, MPPE1, MRPL12, MRPL13, MRPL42, MRPL46, MRPL53, MRPS23, MRPS31, MSH2, MSH5, MSH6, MSI2,
MSX2, MTF2, MTHFD1, MTHFR, MTR, MTX2, MXD3, MYC, MYCN, MYL12B, MYL6B, MYO6, N4BP2, NAA16, NAB1, NASP, NBN, NCAPD3, NCAPG2, NCAPH2, NCOA3, NDC80, NDUFS6, NDUFV3, NEMP1,
NF2, NFATC2IP, NFE2L2, NFIA, NFIB, NFIC, NGRN, NHLRC1, NID1, NIPAL2, NIPBL, NIPSNAP2, NME2, NME6, NOLC1, NOX5, NPNT, NR2C1, NR2C2, NR2C2AP, NR4A2, NR6A1, NRP2, NTRK3, NUAK2,
NUBP1, NUBP2, NUCB1, NUCKS1, NUCLEOLIN, NUMA1, NUP153, NUP155, NUP160, NUP42, OAS3, ODF1, OIP5, OLA1, ORAI1, OSBP, OSBPL10, OSBPL6, OTUD7B, OTULIN, OTULINL, OXCT1, P4HB, PABPN1, PADI6,
PAN2, PAPOLA, PAQR4, PARD6B, PARP4, PAWR, PBK, PBRM1, PBX3, PCLAF, PCNA, PDE8A, PDHA1, PDXK, PELP1, PER2, PER3, PEX1, PEX10, PEX2, PEX39, PFKFB4, PFN1, PFN4, PGD,
PGLYRP1, PHB1, PHF20, PHF5A, PIEZO2, PIGQ, PIK3C3, PIN1, PIP4K2A, PKMYT1, PKN2, PLA2G2E, PLAA, PLCL2, PLD1, PLEKHJ1, PM20D2, PMEPA1, PMVK, PNN, PODXL2, POGLUT3, POLA1, POLA2, POLD1,
POLD3, POLE, POLE2, POLE4, POLI, POLR1E, POLR1G, POLR3F, PPARG, PPAT, PPIC, PPIG, PPM1B, PPM1G, PPP1CB, PPP1R27, PPP1R3D, PPP1R8, PPP2R2A, PPP2R5A, PPP2R5E, PPP5C, PRAM1, PRDM16, PRDM7,
PRELID2, PRICKLE3, PRKAG2, PRKDC, PRRG2, PSD4, PSMA1, PSMA6, PSMC3IP, PSMD5, PTGES2, PTK2B, PTMA, PTPDC1, PTX3, PUM2, QPCTL, QSER1, RAB8A, RABGAP1L, RABIF, RACK1, RAD23B, RAD50, RAE1,
RANBP17, RANBP2, RANBP3, RANBP9, RARS2, RASAL2, RASGEF1A, RAVER1, RB1, RBL1, RBM12B, RBSN, RDH10, RDX, REL, RFC3, RFWD3, RFX1, RHPN2, RIMS1, RIOK2, RIPK1, RMDN3, RNASE4, RNASEH2A,
RNF125, RNF138, RPA2, RPA3, RPL14, RPL23A, RPLP2, RPP30, RPS20, RPS24, RPS3A, RPS6KA1, RPS6KA5, RRBP1, RRM1, RRM2, RSU1, RTN1, RTP5, RUSC2, S100A10, S100A13, SAC3D1, SAP130, SART3,
SCAF11, SCAF4, SCAND3, SCLT1, SCLY, SCN3B, SCN8A, SCNN1B, SCO1, SCO2, SCRN1, SDK1, SEC14L1, SEC22C, SEC31A, SEC61G, SEH1L, SEL1L, SERBP1, SERINC2, SERINC5, SETD7, SETMAR, SF3B1, SFMBT1,
SFN, SFXN5, SH3BP4, SHC3, SHMT2, SIN3A, SIPA1L1, SIRT2, SIVA1, SIX4, SLC11A1, SLC12A4, SLC16A2, SLC16A6, SLC1A2, SLC1A5, SLC20A1, SLC22A17, SLC22A4, SLC25A11, SLC25A14, SLC25A19, SLC25A33, SLC25A36, SLC25A40,
SLC25A51, SLC31A1, SLC35A1, SLC3A2, SLC45A3, SLC5A6, SLC7A6OS, SLCO4C1, SMARCA4, SMARCB1, SMC1A, SMC3, SMC6, SMG9, SMPD4, SMYD5, SNAP29, SNAPC5, SNIP1, SNRNP40, SNRNP70, SNRPA1, SNRPB, SNRPD1, SNRPE,
SNX18, SOAT1, SOX3, SOX4, SOX5, SP3, SP5, SPATA41, SPC24, SPEN, SPHK1, SPMIP9, SPPL2A, SPRY4, SRP54, SRPRA, SRSF1, SRSF10, SRSF7, SSBP4, SSRP1, ST7, STAG1, STARD3NL, STAT1,
STAU1, STC2, STIL, STIM2, STK35, STRADA, STRIP2, STT3B, STX11, SUGP2, SUGT1, SUMO1, SUN3, SUSD6, SUV39H1, SUV39H2, SYNE2, SYVN1, TADA2A, TAF11, TAF4, TAF6, TAGLN2, TANC1, TANK,
TAOK2, TARS1, TATDN2, TBC1D15, TBCD, TCAF1, TCEA3, TCHHL1, TCHP, TCP1, TEKT5, TERF1, TEX9, TFAP2A, TFAP2C, TFDP1, THAP1, THAP10, THAP8, THOC1, THOC2, THUMPD2, TIMELESS, TIPIN, TJP1,
TLE1, TLE3, TMED3, TMEM105, TMEM106A, TMEM106C, TMEM109, TMEM116, TMEM126B, TMEM143, TMEM14A, TMEM18, TMEM209, TMEM35A, TMEM41B, TMEM62, TMEM63B, TMEM87B, TMEM97, TMPO, TMX1, TNIK, TNPO3, TOP3A, TOPBP1,
TP73, TPM3, TPP2, TPRG1, TPT1, TRA2B, TRAPPC13, TRAPPC9, TRIM26, TRIM27, TRIM39, TRIM41, TRIM44, TRIM45, TRIM67, TRIM71, TRMT2A, TRMT6, TTC21B, TTC23L, TTC33, TTC7A, TTC9B, TTI1, TTLL4,
TTLL7, TUBA1B, TUBA3D, TUBB6, TUSC1, TXNDC5, TYRO3, UBAP2, UBC, UBE2D2, UBE2E1, UBQLN1, UFL1, UGGT1, UGP2, ULBP2, UNC45A, UNG, USP37, USP46, USP51, USPL1, VAC14, VIRMA, VIT,
VPS13A, VPS13C, VPS26C, VPS29, VPS37C, VRK1, WDR19, WDR25, WDR90, WNT2B, WSCD2, XPC, XRCC2, XYLB, YEATS4, YME1L1, YTHDC1, ZBED5, ZBTB1, ZBTB21, ZBTB35, ZBTB4, ZBTB48, ZC3H10, ZCCHC13,
ZCCHC7, ZCCHC8, ZCWPW1, ZDHHC20, ZFHX3, ZFP90, ZFYVE27, ZMYND19, ZNF101, ZNF133, ZNF142, ZNF184, ZNF2, ZNF219, ZNF260, ZNF274, ZNF367, ZNF394, ZNF503, ZNF524, ZNF536, ZNF592, ZNF598, ZNF615, ZNF638,
ZNF644, ZNF653, ZNF687, ZNF704, ZNF706, ZNF718, ZNF75A, ZNF766, ZNF768, ZNFX1, ZSWIM9
